Organism: Homo sapiens
Source: Enrichr library PhenGenI Association 2021
Set type: genes mapped to variants associated with a trait
Resource: https://www.ncbi.nlm.nih.gov/gap/phegeni

Genes (51):
- AGPAT4-IT1 (AGPAT4 intronic transcript 1)
- ANK2 (ankyrin 2)
- ASB6 (ankyrin repeat and SOCS box containing 6)
- CA8 (carbonic anhydrase 8 (inactive))
- CDRT4 (CMT1A duplicated region transcript 4)
- CYCSP17 (CYCS pseudogene 17)
- DLGAP2 (DLG associated protein 2)
- HBE1 (hemoglobin subunit epsilon 1)
- HBG1 (hemoglobin subunit gamma 1)
- HBG2 (hemoglobin subunit gamma 2)
- HDGFL1 (HDGF like 1)
- HMGB3P13 (high mobility group box 3 pseudogene 13)
- HMGN1P9 (high mobility group nucleosome binding domain 1 pseudogene)
- IP6K3 (inositol hexakisphosphate kinase 3)
- JRKL-AS1 (JRKL antisense RNA 1)
- KIF1B (kinesin family member 1B)
- LEMD2 (LEM domain nuclear envelope protein 2)
- LINC00457 (long independently transcribed non-coding RNA 457)
- LINC01085 (long independently transcribed non-coding RNA 1085)
- LOC101927763
- LOC102724168
- LOC102724520 (uncharacterized LOC102724520)
- MIR1263 (microRNA 1263)
- MIR4268 (microRNA 4268)
- MTND2P31 (MT-ND2 pseudogene 31)
- NRG3 (neuregulin 3)
- OR51I1 (olfactory receptor family 51 subfamily I member 1)
- OR51J1 (olfactory receptor family 51 subfamily J member 1)
- OR51K1P (olfactory receptor family 51 subfamily K member 1 pseudogene)
- OR51M1 (olfactory receptor family 51 subfamily M member 1)
- OR51Q1 (olfactory receptor family 51 subfamily Q member 1)
- OR51V1 (olfactory receptor family 51 subfamily V member 1)
- OR52Z1 (olfactory receptor family 52 subfamily Z member 1 (gene/pseudogene))
- PARD3B (par-3 family cell polarity regulator beta)
- PLXNA2 (plexin A2)
- PRKN (parkin RBR E3 ubiquitin protein ligase)
- PRL (prolactin)
- PRRX2 (paired related homeobox 2)
- RAB3B (RAB3B, member RAS oncogene family)
- RELL1 (RELT like 1)
- RNA5SP347 (RNA, 5S ribosomal pseudogene 347)
- RNU7-82P (RNA, U7 small nuclear 82 pseudogene)
- RPL21P45 (ribosomal protein L21 pseudogene 45)
- SLC9D1 (solute carrier family 9 member D1)
- TEKT3 (tektin 3)
- TFDP1 (transcription factor Dp-1)
- THTPA (thiamine triphosphatase)
- TLL2 (tolloid like 2)
- TSG1 (tumor suppressor TSG1)
- USH2A (usherin)
- VDAC1P12 (voltage dependent anion channel 1 pseudogene 12)

Gene list: Glucosephosphate Dehydrogenase
